# GOBP_ASPARTATE_FAMILY_AMINO_ACID_BIOSYNTHETIC_PROCESS

Organism: Homo sapiens
Source: MSigDB 2026.2.Hs, GO biological process

aspartate family amino acid biosynthetic process

Members (13):
- ASPA (aspartoacylase)
- MTHFR (methylenetetrahydrofolate reductase)
- GOT1L1 (glutamic-oxaloacetic transaminase 1 like 1)
- NIT2 (nitrilase family member 2)
- BHMT (betaine--homocysteine S-methyltransferase)
- BHMT2 (betaine--homocysteine S-methyltransferase 2)
- MRI1 (methylthioribose-1-phosphate isomerase 1)
- MTRR (5-methyltetrahydrofolate-homocysteine methyltransferase reductase)
- ASNS (asparagine synthetase (glutamine-hydrolyzing))
- MTHFD1 (methylenetetrahydrofolate dehydrogenase, cyclohydrolase and formyltetrahydrofolate synthetase 1)
- GOT2 (glutamic-oxaloacetic transaminase 2)
- GOT1 (glutamic-oxaloacetic transaminase 1)
- MTR (5-methyltetrahydrofolate-homocysteine methyltransferase)

Exact source: GO:0009067
